RAB2B
Homo sapiens, miEAA, miRTarBase mature

microRNAs (46):
hsa-miR-1233-5p, hsa-miR-1252-5p, hsa-miR-1273h-5p, hsa-miR-146a-5p, hsa-miR-146b-5p, hsa-miR-149-3p, hsa-miR-181a-5p, hsa-miR-181b-5p, hsa-miR-181c-5p, hsa-miR-181d-5p, hsa-miR-19a-3p, hsa-miR-19b-3p, hsa-miR-30b-3p, hsa-miR-3153, hsa-miR-3175, hsa-miR-3194-3p, hsa-miR-3689a-3p, hsa-miR-3689b-3p, hsa-miR-3689c, hsa-miR-3925-5p, hsa-miR-421, hsa-miR-4434, hsa-miR-4516, hsa-miR-4662a-3p, hsa-miR-4728-5p,
hsa-miR-548an, hsa-miR-5584-5p, hsa-miR-5691, hsa-miR-5703, hsa-miR-6077, hsa-miR-6730-5p, hsa-miR-6733-5p, hsa-miR-6739-5p, hsa-miR-6770-5p, hsa-miR-6778-5p, hsa-miR-6779-5p, hsa-miR-6780a-5p, hsa-miR-6785-5p, hsa-miR-6799-5p, hsa-miR-6805-3p, hsa-miR-6878-5p, hsa-miR-6883-5p, hsa-miR-7106-5p, hsa-miR-7113-5p, hsa-miR-7153-5p, hsa-miR-765
